microRNA set: Golgi to vacuole transport (GO:0006896)
Species: Homo sapiens
Database: miEAA, GO Annotations indirect mature

microRNAs (136):
- hsa-miR-940
- hsa-miR-6884-3p
- hsa-miR-2681-3p
- hsa-miR-141-5p
- hsa-miR-379-3p
- hsa-miR-383-3p
- hsa-miR-5581-5p
- hsa-miR-421
- hsa-miR-145-5p
- hsa-miR-122b-5p
- hsa-miR-205-5p
- hsa-miR-652-3p
- hsa-miR-3945
- hsa-miR-655-5p
- hsa-miR-33a-5p
- hsa-miR-4763-5p
- hsa-miR-20a-5p
- hsa-miR-302f
- hsa-miR-3617-3p
- hsa-miR-6731-5p
- hsa-miR-6891-3p
- hsa-miR-26b-5p
- hsa-miR-4728-5p
- hsa-miR-576-3p
- hsa-miR-4297
- hsa-miR-6849-3p
- hsa-miR-4311
- hsa-miR-6807-5p
- hsa-miR-6829-3p
- hsa-miR-582-5p
- hsa-miR-4744
- hsa-miR-6793-3p
- hsa-miR-7157-5p
- hsa-miR-4287
- hsa-miR-607
- hsa-miR-4722-3p
- hsa-miR-4719
- hsa-miR-34b-5p
- hsa-miR-27b-3p
- hsa-miR-411-3p
- hsa-miR-6511a-5p
- hsa-miR-6077
- hsa-miR-93-5p
- hsa-miR-3133
- hsa-miR-5196-5p
- hsa-miR-6801-5p
- hsa-miR-877-3p
- hsa-miR-92b-3p
- hsa-miR-216a-3p
- hsa-miR-1910-3p
- hsa-miR-1193
- hsa-miR-302a-5p
- hsa-miR-1-3p
- hsa-miR-519d-3p
- hsa-miR-4252
- hsa-miR-4709-5p
- hsa-miR-939-5p
- hsa-miR-452-3p
- hsa-miR-513a-5p
- hsa-miR-17-5p
- hsa-miR-106b-5p
- hsa-miR-21-5p
- hsa-miR-3681-3p
- hsa-miR-2681-5p
- hsa-miR-7151-5p
- hsa-miR-7161-3p
- hsa-miR-335-5p
- hsa-miR-20b-5p
- hsa-miR-7853-5p
- hsa-miR-665
- hsa-miR-3671
- hsa-miR-186-5p
- hsa-miR-6726-5p
- hsa-miR-4663
- hsa-miR-7156-3p
- hsa-miR-18b-5p
- hsa-miR-124-5p
- hsa-miR-8077
- hsa-miR-920
- hsa-miR-622
- hsa-miR-6808-5p
- hsa-miR-98-5p
- hsa-miR-744-5p
- hsa-miR-3675-5p
- hsa-miR-92a-3p
- hsa-miR-4310
- hsa-miR-1343-5p
- hsa-miR-513b-5p
- hsa-miR-425-5p
- hsa-miR-338-3p
- hsa-miR-6727-3p
- hsa-miR-192-3p
- hsa-miR-330-3p
- hsa-miR-32-5p
- hsa-miR-2392
- hsa-miR-4255
- hsa-miR-500b-3p
- hsa-miR-96-3p
- hsa-miR-3175
- hsa-miR-7160-5p
- hsa-miR-8085
- hsa-miR-6858-3p
- hsa-miR-101-3p
- hsa-miR-3123
- hsa-miR-3065-3p
- hsa-miR-596
- hsa-miR-484
- hsa-miR-27a-3p
- hsa-miR-144-3p
- hsa-miR-486-3p
- hsa-miR-142-3p
- hsa-miR-128-3p
- hsa-miR-18a-3p
- hsa-miR-5681a
- hsa-miR-6771-3p
- hsa-miR-3194-5p
- hsa-miR-545-5p
- hsa-miR-4423-3p
- hsa-miR-4685-3p
- hsa-miR-628-5p
- hsa-miR-2682-5p
- hsa-miR-4300
- hsa-miR-16-5p
- hsa-miR-5591-5p
- hsa-miR-4747-5p
- hsa-miR-615-3p
- hsa-miR-3927-5p
- hsa-miR-155-5p
- hsa-miR-6893-5p
- hsa-miR-7109-3p
- hsa-miR-4779
- hsa-miR-4487
- hsa-miR-105-5p
- hsa-miR-6791-3p
- hsa-miR-449c-5p
- hsa-miR-532-5p
